Organism: Candidozyma auris
Source: Gene Ontology annotations
Aspect: cellular component
Evidence codes: IEA electronic annotation

Genes annotated directly (1):
- B9J08_003502: part of, IEA

GO term: Sec61 translocon complex
A translocon complex that contains a core heterotrimer of conserved alpha, beta and gamma subunits, and may contain additional proteins (translocon-associated proteins or TRAPs); in budding yeast the core proteins are Sec61p, Sbh1p, and Sss1p. The Sec61 translocon complex functions in cotranslational and posttranslational translocation events.
Identifier: GO:0005784
Parent terms: is a translocon complex
